Organism: Homo sapiens
Source: LncTarD

Negatively regulated targets (1):
- PRC2: Liver fibrosis, TGF-beta signaling pathway(+);apoptosis process(+); PMID 31281502

Regulator (lncRNA or gene): SCARNA10 (small Cajal body-specific RNA 10)
